Organism: Homo sapiens
Source: DisGeNET, curated associations
Class: Finding

Associated genes (6):
- SCN4A (sodium voltage-gated channel alpha subunit 4): score 0.62; CTD, GENOMICS_ENGLAND; 2 papers
- DMPK (DM1 protein kinase): score 0.60; CTD, GENOMICS_ENGLAND; 1 papers
- CLCN1 (chloride voltage-gated channel 1): score 0.43; GENOMICS_ENGLAND; 1 papers
- CNBP (CCHC-type zinc finger nucleic acid binding protein): score 0.40; GENOMICS_ENGLAND; 0 papers
- MBNL1 (muscleblind like splicing regulator 1): score 0.30; CTD; 1 papers
- SLC2A1 (solute carrier family 2 member 1): score 0.30; GENOMICS_ENGLAND; 1 papers

Disease: Myotonia
UMLS: C0027125
